p53 binding
Drosophila melanogaster, Gene Ontology annotations

Binding to one of the p53 family of proteins.

Identifier: GO:0002039
Parent terms: is a protein binding
Aspect: molecular function
Evidence codes: IBA biological aspect of ancestor; IEA electronic annotation; IPI physical interaction

Genes annotated directly (6):
- Ubc6 (Ubiquitin conjugating enzyme 6): enables, IPI with p53 PMID:21205821
- sip3 (septin interacting protein 3): enables, IPI with p53 PMID:17170702
- Corp (Companion of reaper): enables, IPI with p53 PMID:26230084
- Taf3 (TBP-associated factor 3): enables, IPI with p53 PMID:18549481; IBA
- G9a (G9a): enables, IEA
- ASPP (Ankyrin-repeat, SH3-domain, and Proline-rich-region containing Protein): enables, IEA; IBA
